GO term: plasma membrane tubulation
Species: Homo sapiens
Database: Gene Ontology annotations
Description: A membrane tubulation process occurring in a plasma membrane.
Identifier: GO:0097320
Parent terms: is a plasma membrane organization
Aspect: biological process
Evidence codes: IBA biological aspect of ancestor; IDA direct assay; IEA electronic annotation; IGI genetic interaction; IMP mutant phenotype; ISS sequence or structural similarity

Genes annotated directly (12):
- BIN2 (bridging integrator 2): involved in, IDA PMID:23285027; IBA
- EHD2 (EH domain containing 2): involved in, ISS; IEA
- FNBP1L (formin binding protein 1 like): involved in, IDA PMID:20730103; IBA
- PACSIN3 (protein kinase C and casein kinase substrate in neurons 3): involved in, IDA PMID:23236520; IBA; IEA
- PACSIN1 (protein kinase C and casein kinase substrate in neurons 1): involved in, IDA PMID:19549836; IEA; IBA
- PACSIN2 (protein kinase C and casein kinase substrate in neurons 2): involved in, IDA PMID:23596323; IEA; ISS; IBA
- SNX9 (sorting nexin 9): involved in, IDA PMID:18388313; IBA
- SNX33 (sorting nexin 33): involved in, IDA PMID:20964629; IBA
- MICALL1 (MICAL like 1): involved in, IDA PMID:23596323
- WHAMM (WASP homolog associated with actin, golgi membranes and microtubules): involved in, IDA PMID:18614018
- CAVIN2 (caveolae associated protein 2): involved in, IDA PMID:19525939
- CHMP4A (charged multivesicular body protein 4A): involved in, IGI with UniProtKB:Q9CX00 PMID:18209100; IMP PMID:18209100

Genes annotated directly: involved in, IBA (4):
- BIN3 (bridging integrator 3)
- FNBP1 (formin binding protein 1)
- SNX18 (sorting nexin 18)
- TRIP10 (thyroid hormone receptor interactor 10)
